# POU3F4 (POU class 3 homeobox 4)

Organism: Homo sapiens
Source: ChEA3 tissue library, other lower GI
Content: genes co-expressed with the factor in samples of this tissue

Co-expressed genes (300):
NXPE1, SCGN, RIMS4, VSTM2A, FOXA1, RP3-422G23.4, PAX4, WSCD2, RP11-84C10.1, CHGA, ARID3A, OR52K3P, KIF1A, NCAM1, KIF5C, IGSF1, AMACR, PTGDR, TPH1, POU3F3, HMGCS2, CLIC6, GALNT5, OR4E1, FGFR3,
RIMS3, RP3-407E4.2, CELF3, TUBB2B, NGB, ITM2C, CPN1, CPLX2, INSM1, HAVCR1, FOXD2, TAGLN3, ACTL6B, COL2A1, CNNM4, CPA6, PADI2, RP3-407E4.3, PPIAP22, SYT13, ELAVL4, HEPACAM2, PHOX2A, NOS1, GPC3,
AKAP7, SATB2, LCN15, ATP1A3, ATP9A, PHOX2B, SHISA7, RPL7P3, C1QL2, STMN2, ELAVL3, TRIM71, CACNG5, CTD-2377D24.2, MYT1, STMN4, PLCE1, KLK15, VAV3, OR52P2P, CHGB, SSTR3, RET, OR52K1, ITIH2,
ST6GAL1, GPR119, RAD23BP1, PAQR9, DCX, GAP43, ALB, NYNRIN, AHSP, PPARG, NXPE2, EIF5P1, RARRES1, IGSF3, CYP3A7, C2orf72, EEF1A2, RP11-138C24.2, SORL1, PCP4, OR52K2, RTN1, ARHGEF10L, SPTA1, SPOCK3,
NOL4, BCAS1, LRATD1, SLC19A3, LGSN, VSTM2B, OR51R1P, P2RX1, ERBB3, PCSK1, HMX3, PLEKHA6, NXPE4, ACTC1, EEF1A1P5, DHRS7C, TNMD, FEV, PDE3B, AC108059.1, PRPH, HMX2, PLXNA2, TSPAN6, CRYGEP,
WIF1, PLP1, NACA3P, GALNT12, FNDC9, SLCO1B1, NIPAL1, PRDM11, OLA1P1, MAMDC4, NECTIN1, MTSS1, FRZB, FAM163A, RFLNA, MRPL2P1, SERPINA7, CACNA2D2, IGSF9B, GDNF, SLC38A4, AP000593.5, BTBD17, SYTL2, RP11-172C16.5,
NYAP1, SOX10, SATB1, ALDH18A1, CNTNAP5, GPR148, RP11-343B22.2, ERBB2, CEACAM7, PPP1R12B, MYORG, FOXF2, PLAGL2, SOX9, PPP1R3B, MYOM1, GRIK3, VIP, HEPH, CHST13, KCNQ2, SLC18A3, CTD-2140B24.4, BMP3, FXYD6P1,
MYOM3, FOXP4, ASPG, LMX1A, ARID1A, IRX1, THRB, CEBPA, SEMA3D, CHRNA3, PARP1P1, GOLM1, OR52Y1P, NCAN, RP13-395E19.2, ZFTA, MUC5AC, NELL1, PLPPR3, ATP8B1, PLPPR1, PKD1P5, FTLP5, ANK2, NEDD4L,
FNDC1, SSXP10, CAV3, CLIC1P1, NEO1, JPH2, PRR13P4, GRIK5, MAB21L1, INSL5, PIRT, ALPK3, MAPT, PDYN, HS3ST5, RP11-438O11.1, SLIT1, TTR, CASR, TCF21, MAP6, SPTBN1, SEMA6A, SUSD1, NOL4L,
DSP, OR13E1P, SNRPEP2, ENC1, RPS27P14, GYG2, RP3-400B16.2, LLPAC-136A2.1, HJV, TACC2, GDAP1L1, ARRDC4, POF1B, NEUROG3, GPR142, RP11-241F15.9, OPCML, LRRC55, NET1, SH3BGRL2, ATP8A1, HNF4A, GRIK4, TSPAN3, MTMR11,
LCN9, HIC2, NEURL1, SPTAN1, CNMD, EEF1A1P15, IGLON5, IGF2BP1, SP6, VSTM2L, SLC5A7, TUBA1A, SORBS1, HLA-DRB8, ADGRA3, MUC12, ERLIN2, BCOR, ISX, KANK4, SORCS3, GABRG2, RPL31P28, ITM2A, HIF3A,
PVR, PIK3C2B, PRKACB, TMEM72, RP1-161N10.1, CACNA1E, PRKAR1AP1, HBBP1, SLC36A1, HNRNPA3P16, DOP1B, TUBB8P6, CTA-714B7.4, PALM2AKAP2, CTB-23I7.1, CPE, EBF3, SLC17A2, ZNF827, AC009502.1, RP11-452D12.1, POFUT1, TMEM178B, NEUROD1, NEFL
